cytochrome P450 oxidoreductase deficiency
Xenopus laevis, Alliance of Genome Resources disease annotations

A steroid inherited metabolic disorder that is characterized by combined deficiency of P450C17 and P450C21 and accumulation of steroid metabolites and that has material basis in homozygous or compound heterozygous mutations in the POR gene, which encodes cytochrome p450 oxidoreductase, on chromosome 7q11.2.

Identifier: DOID:0080925
Synonyms: congenital adrenal hyperplasia due to cytochrome P450 oxidoreductase deficiency; disordered steroidogenesis due to cytochrome P450 oxidoreductase deficiency; DISORDERED STEROIDOGENESIS DUE TO POR DEFICIENCY
Parent terms: is a autosomal recessive disease; is a steroid inherited metabolic disorder
Evidence codes: IEA electronic annotation

Associated genes (2):
- por.L (P450 (cytochrome) oxidoreductase L homeolog): implicated via orthology, IEA based on POR (Hsa)
- por.S (P450 (cytochrome) oxidoreductase S homeolog): implicated via orthology, IEA based on POR (Hsa)
